Organism: Homo sapiens
Source: miEAA, GO Annotations indirect mature

microRNAs (165):
hsa-miR-3065-3p, hsa-miR-654-5p, hsa-miR-2467-5p, hsa-miR-6883-5p, hsa-miR-363-3p, hsa-miR-34a-5p, hsa-miR-21-3p, hsa-miR-548p, hsa-miR-6769a-5p, hsa-miR-190a-3p, hsa-miR-525-3p, hsa-miR-7112-3p, hsa-miR-4756-5p, hsa-miR-6809-5p, hsa-miR-1911-3p, hsa-miR-16-5p, hsa-miR-218-5p, hsa-miR-410-3p, hsa-miR-3606-3p, hsa-miR-581, hsa-miR-6838-3p, hsa-miR-4526, hsa-miR-1180-3p, hsa-miR-4446-5p, hsa-miR-455-3p,
hsa-miR-548c-3p, hsa-miR-149-5p, hsa-miR-6842-5p, hsa-miR-3119, hsa-miR-4270, hsa-miR-8072, hsa-miR-6132, hsa-miR-1208, hsa-miR-7110-5p, hsa-miR-4455, hsa-miR-623, hsa-miR-6818-5p, hsa-miR-6507-3p, hsa-miR-215-3p, hsa-miR-490-3p, hsa-miR-4467, hsa-miR-7851-3p, hsa-miR-675-5p, hsa-miR-484, hsa-miR-548z, hsa-miR-452-5p, hsa-miR-548h-3p, hsa-miR-320a-3p, hsa-miR-3622b-5p, hsa-miR-9-3p,
hsa-miR-2681-5p, hsa-miR-6832-3p, hsa-miR-5011-5p, hsa-miR-128-3p, hsa-miR-4456, hsa-miR-18a-5p, hsa-miR-1909-3p, hsa-miR-4708-3p, hsa-miR-4676-3p, hsa-miR-4728-5p, hsa-miR-877-3p, hsa-miR-25-3p, hsa-miR-548ac, hsa-miR-6781-5p, hsa-miR-1972, hsa-miR-3620-3p, hsa-miR-4693-5p, hsa-miR-4766-3p, hsa-miR-92a-2-5p, hsa-miR-125b-5p, hsa-miR-5089-5p, hsa-miR-4755-5p, hsa-miR-6719-3p, hsa-miR-3681-3p, hsa-miR-513c-3p,
hsa-miR-6852-5p, hsa-miR-6785-5p, hsa-miR-3677-5p, hsa-miR-6803-5p, hsa-miR-204-5p, hsa-miR-383-3p, hsa-miR-637, hsa-miR-4320, hsa-miR-578, hsa-miR-1229-3p, hsa-miR-335-5p, hsa-miR-4466, hsa-miR-1205, hsa-miR-6835-5p, hsa-miR-548bb-3p, hsa-miR-3186-3p, hsa-miR-3660, hsa-miR-4294, hsa-miR-4635, hsa-miR-744-5p, hsa-miR-149-3p, hsa-miR-4441, hsa-miR-211-3p, hsa-miR-7112-5p, hsa-miR-186-5p,
hsa-miR-92b-3p, hsa-miR-541-3p, hsa-miR-32-5p, hsa-miR-6871-3p, hsa-miR-211-5p, hsa-miR-377-3p, hsa-miR-183-5p, hsa-miR-513a-3p, hsa-miR-1236-3p, hsa-miR-6753-5p, hsa-miR-181b-5p, hsa-miR-184, hsa-miR-3613-3p, hsa-miR-524-3p, hsa-miR-7-5p, hsa-miR-367-3p, hsa-miR-5006-3p, hsa-miR-6816-3p, hsa-miR-526b-5p, hsa-miR-4767, hsa-miR-760, hsa-miR-4766-5p, hsa-miR-766-3p, hsa-miR-1296-5p, hsa-miR-9-5p,
hsa-miR-615-3p, hsa-miR-92a-3p, hsa-miR-26b-5p, hsa-miR-1283, hsa-miR-6760-3p, hsa-miR-6751-5p, hsa-miR-4484, hsa-miR-1321, hsa-miR-4739, hsa-miR-5589-3p, hsa-miR-504-5p, hsa-miR-8485, hsa-miR-6730-3p, hsa-miR-4769-5p, hsa-miR-1252-5p, hsa-miR-3960, hsa-miR-21-5p, hsa-miR-5003-5p, hsa-miR-30d-5p, hsa-miR-222-3p, hsa-miR-7113-5p, hsa-miR-6722-3p, hsa-miR-548d-3p, hsa-miR-205-5p, hsa-miR-1277-5p,
hsa-miR-6754-5p, hsa-miR-6752-5p, hsa-miR-548as-3p, hsa-miR-6721-5p, hsa-miR-6769b-5p, hsa-miR-1257, hsa-miR-4496, hsa-miR-892c-3p, hsa-miR-6836-5p, hsa-miR-216a-3p, hsa-miR-122b-3p, hsa-miR-328-3p, hsa-miR-4654, hsa-miR-2467-3p, hsa-miR-6773-3p

microRNA set: astral microtubule organization (GO:0030953)
